# protein serine/threonine phosphatase activity (GO:0004722)

Organism: Caenorhabditis elegans
Source: WormEnrichr library GO Molecular Function AutoRIF
Set type: genes linked to the term through PubMed papers that mention both

Genes (34):
lig-4 dlk-1 unc-14 glo-4 daf-2 fem-2 age-1 mkk-4 unc-51 gsp-4 daf-8 daf-18 vab-8 akt-2 glr-1 hsp-6 gsp-1 daf-16 tax-6 pmk-3 pph-4.1 unc-6 rpm-1 fsn-1 ppm-1.A
fem-3 clh-3 fem-1 daf-14 daf-7 cnb-1 pptr-1 vha-13 gsp-3
